L-gulonate 3-dehydrogenase activity
Canis lupus familiaris, Gene Ontology annotations

Catalysis of the reaction: L-gulonate + NAD+ = 3-dehydro-L-gulonate + H+ + NADH.

Identifier: GO:0050104
Parent terms: is a oxidoreductase activity, acting on the CH-OH group of donors, NAD or NADP as acceptor
Aspect: molecular function
Evidence codes: IBA biological aspect of ancestor; IEA electronic annotation

Genes annotated directly (1):
- CRYL1 (crystallin lambda 1): enables, IEA; IBA
